# top 200 from importance of variables from RFM model 13 10 15.csv

Organism: Homo sapiens
Source: Enrichr library Enrichr Users Contributed Lists 2020
Set type: gene lists contributed by users
Resource: https://maayanlab.cloud/Enrichr

Genes (170):
ADAM19, AIDA, ANKRD13D, AP3M1, ARHGAP4, BANP, BCL11A, BICD2, CBFB, CCDC12, CCL5, CCNK, CD53, CD82, CDC34, COPB2, CORO7, COTL1, CPNE1, CREB1, CREBBP, CREG1, CSNK1E, CTBP1, CTNS,
CTSZ, CWF19L1, CYBB, CYP4F3, DNAJB11, ECHDC2, EDEM1, EEF1A1, EEF1A1P5, EHD1, EIF4A3, ELP3, FAHD1, FAM110A, FOLR2, FOLR3, FRMD8, FRMD8P1, GAS7, GATAD2A, GP9, GRB2, GSDMD, GTF2E2, GUK1,
HEBP2, HSPA1B, ICAM2, IDS, IFNAR2, IKBKG, IL4R, ITGA5, ITM2A, ITM2B, ITPKB, KAT2B, KBTBD11, KLF6, LCN2, LDHA, LILRA1, LILRA2, LILRA3, LILRA4, LILRA6, LILRB1, LILRB2, LILRB5, LPP,
LRRN3, LYZ, MCL1, MRFAP1, MRFAP1L1, MTMR14, MYH9, MYLIP, NCF1, NCF1B, NCF1C, NDUFB6, NFKBIZ, NSL1, NT5C, NTAN1, NUAK2, NUDT1, PAM, PBX2, PHKA2, PIK3CD, PIM1, PNPT1, POLR3GL,
PPP1CA, PPP4C, PRDX3, PRF1, PRPF3, PRR13, PRR14, PRRG4, PSMB7, PVRIG, RAB35, RASGRP2, RBM14, RBM14-RBM4, RDH11, RELL1, RHBDD2, RNASE2, RNASE3, RNF167, RNF20, RNF31, ROPN1, ROPN1B, RPL13A,
RPL19, RPP21, RPS13, RPS6KB2, S1PR4, SDHD, SEMA4D, SH3GLB2, SLC44A1, SLC44A2, SLC4A1, SNX3, SPG7, SPINT2, SPSB3, STOM, STRAP, SULF2, SUMO3, TAGAP, TAGLN2, TBCB, TFIP11, TFRC, TIAL1,
TM2D3, TMEM216, TMEM69, TPM3, TPTEP2-CSNK1E, TRAPPC4, TUFM, UBA52, UBAP2L, UBE2N, UBE2NL, USP7, VTI1B, VWCE, WHR1, ZBED5, ZDHHC8, ZNF266, ZNF561, ZNF562
